increased level of heterochromatin-encoded proteins
Schizosaccharomyces pombe, PomBase single-locus phenotype annotations

A cell phenotype observed in the vegetative growth phase of the life cycle in which the amount of protein encoded by heterochromatic genes that are normally silenced is higher than normal.

Identifier: FYPO:0002354
Synonyms: increased level of heterochromatin-encoded proteins during vegetative growth
Parent terms: is a increased protein level during vegetative growth

Genes whose perturbation gives this phenotype (3):
- clr4 (histone lysine H3-K9 methyltransferase (Suv39) Clr4): clr4delta (deletion, Western blot assay) PMID:22683269
- dcr1 (dicer): dcr1delta (deletion, Western blot assay) PMID:22683269
- swi6 (heterochromatin (HP1) family chromodomain protein Swi6): swi6delta (deletion, Western blot assay) PMID:22683269
